# amide

Organism: Homo sapiens
Source: Harmonizome dataset GeneRIF Biological Term Annotations
Set type: biological term
Association: gene-biological term associations from literature-supported statements describing functions of genes
Measurement: association by literature curation

An amide is a derivative of an oxoacid RkE(=O)l(OH)m (l =/= 0) in which an acidic hydroxy group has been replaced by an amino or substituted amino group. (Chemical Entities of Biological Interest Ontology, CHEBI_32988)

Genes (38):
ABCC2 ADRB2 ANG APP ASAH2 ASPA B2M CALCA CNR1 CNR2 CXCL12 DAGLA DMTN DRD2 FAAH FAAH2 FGF1 FKBP1A GH1 IKZF1 INSL3 ISG15 KCNQ1 MGLL MMP12
MMP8 NAAA NTRK1 PIN1 PNP PRLH PTHLH RAB5A RALB RAPGEF4 REG4 S100B UCHL3
